Organism: Saccharomyces cerevisiae S288C
Source: Gene Ontology annotations
Aspect: molecular function
Evidence codes: EXP inferred from experiment; IEA electronic annotation

Genes annotated directly (1):
- FAA2: enables, EXP PMID:8206942; IEA

GO term: decanoate-CoA ligase activity
Catalysis of the reaction: ATP + decanoate + CoA = AMP + diphosphate + decanoyl-CoA.
Identifier: GO:0102391
Parent terms: is a medium-chain fatty acid-CoA ligase activity
